Organism: Gallus gallus
Source: Gene Ontology annotations
Aspect: molecular function
Evidence codes: IEA electronic annotation

Genes annotated directly (2):
- FICD (FIC domain containing): enables, IEA
- SELENOO (selenoprotein O): enables, IEA

GO term: AMPylase activity
Catalysis of the reaction: ATP + protein = diphosphate + adenylyl-protein; mediates the addition of an adenylyl (adenosine 5'-monophosphate; AMP group) to L-serine, L-threonine, and L-tyrosine residues in target proteins.
Identifier: GO:0070733
Synonyms: adenosine monophosphate-protein transferase activity
Parent terms: is a adenylyltransferase activity
